Organism: Homo sapiens
Source: miEAA, miRPathDB GO Biological process mature

microRNAs (35):
- hsa-miR-203a-3p
- hsa-miR-519c-3p
- hsa-miR-22-3p
- hsa-miR-34a-5p
- hsa-miR-218-5p
- hsa-miR-223-3p
- hsa-miR-663a
- hsa-miR-222-3p
- hsa-miR-19a-3p
- hsa-miR-376c-3p
- hsa-miR-1-3p
- hsa-miR-6836-5p
- hsa-miR-200b-3p
- hsa-miR-519a-3p
- hsa-miR-1-5p
- hsa-miR-148b-3p
- hsa-miR-205-5p
- hsa-miR-29a-3p
- hsa-miR-126-3p
- hsa-miR-124-3p
- hsa-miR-200a-3p
- hsa-miR-33b-5p
- hsa-miR-146a-5p
- hsa-miR-21-5p
- hsa-miR-429
- hsa-miR-451a
- hsa-miR-135a-5p
- hsa-miR-6132
- hsa-miR-9-5p
- hsa-miR-206
- hsa-miR-199a-5p
- hsa-miR-200c-3p
- hsa-miR-487a-3p
- hsa-miR-448
- hsa-miR-17-5p

microRNA set: neuron projection morphogenesis
